Organism: Homo sapiens
Source: Rat Genome Database disease ontology annotations
Evidence codes: EXP inferred from experiment

Genes annotated directly (4):
- KCNT1 (potassium sodium-activated channel subfamily T member 1): EXP from CTD PMID:23086396
- CHRNA4 (cholinergic receptor nicotinic alpha 4 subunit): EXP from CTD PMID:12823585
- SLC4A10 (solute carrier family 4 member 10): EXP from CTD PMID:18413482
- CHRNB2 (cholinergic receptor nicotinic beta 2 subunit): EXP from CTD PMID:14996991

Further genes annotated to more specific terms (16):
- CHRNA2 (cholinergic receptor nicotinic alpha 2 subunit)
- CRH (corticotropin releasing hormone)
- DEPDC5 (DEP domain containing 5, GATOR1 subcomplex subunit)
- GABRG2 (gamma-aminobutyric acid type A receptor subunit gamma2)
- KCNQ2 (potassium voltage-gated channel subfamily Q member 2)
- KCTD13 (potassium channel tetramerization domain containing 13)
- LGI1 (leucine rich glioma inactivated 1)
- MTOR (mechanistic target of rapamycin kinase)
- NPRL3 (NPR3 like, GATOR1 complex subunit)
- OPLAH (5-oxoprolinase, ATP-hydrolysing)
- PRIMA1 (proline rich membrane anchor 1)
- SCN1A (sodium voltage-gated channel alpha subunit 1)
- SMARCA2 (SWI/SNF related BAF chromatin remodeling complex subunit ATPase 2)
- SPAG1 (sperm associated antigen 1)
- TBC1D24 (TBC1 domain family member 24)
- TSC1 (TSC complex subunit 1)

Disease: frontal lobe epilepsy
A focal epilepsy that is characterized by recurring seizures that affect one hemisphere of the brain.
Identifier: DOID:3331
Synonyms: anterior fronto-polar epilepsies; Anterior Fronto-Polar Epilepsy; Benign Frontal Childhood Epilepsy; cingulate epilepsies; Cingulate Epilepsy; Frontal Lobe Epilepsies
Parent terms: is a focal epilepsy
Child terms with annotated genes: autosomal dominant nocturnal frontal lobe epilepsy (19)
